# establishment or maintenance of apical/basal cell polarity

Organism: Homo sapiens
Source: miEAA, miRPathDB GO Biological process mature

microRNAs (10):
hsa-miR-200c-3p, hsa-miR-185-5p, hsa-miR-6732-5p, hsa-miR-200b-3p, hsa-miR-4489, hsa-miR-92a-2-5p, hsa-miR-133b, hsa-miR-218-5p, hsa-miR-133a-5p, hsa-miR-133a-3p
